Gene set: pollen wall
Species: Homo sapiens
Database: Harmonizome dataset COMPARTMENTS Text-mining Protein Localization Evidence Scores
Description: The complex wall surrounding a pollen grain. (Gene Ontology, GO_0043667)
Set type: cellular component
Association: protein-cellular component associations from automated text-mining of biomedical literature
Measurement: association by text-mining

Genes (52):
PDC PDCL AGPS JPT2 DNAAF10 RSPH6A RMND5A FA2H CA8 TUBD1 USP2 ENTPD8 RSPH4A NCBP1 SRM ACP3 MATK DENND2B NLN ENTPD3 USP1 PFN4 PFN2 CABP1 PFN1
LSM4 ENTPD1 PHGDH TECTA AXIN2 CD82 CYP4A22 KIF5B GUSB MMP11 LYZ CDIPT AURKA LAP3 MDH2 MDH1 ENO1 FBL DSG1 PAFAH1B1 CYP4A11 GP2 PHB1 DNTT ALK
PI3 GLB1
